Organism: Homo sapiens
Source: ChEA3 tissue library, colon
Content: genes co-expressed with the factor in samples of this tissue

Co-expressed genes (300):
SELP, ACKR1, SELE, CSF3, CHI3L1, APLNR, TSPAN11, OLFM1, COL15A1, MMP3, CXCL1, CYYR1, PCDH17, MADCAM1, CCN4, HAPLN3, CTSK, ADAMTS9, HSPA12B, CCDC3, BHLHE22, RGS5, C1R, CXCL6, SBNO2,
ENTPD1, EDNRA, STC1, SLAMF1, IL1R1, ANGPTL2, NNMT, AQP1, PTGES, PDGFRB, VWA1, ADGRL2, RBP5, ICAM1, VCAM1, C1S, IGHV3-30, EGFL6, SOCS3, PIM2, IGHV3-23, PTP4A3, CHST2, LUM, GBP1,
IGKV1-5, CEBPB, RAMP2, IGHGP, C11orf96, EXOC3L2, XBP1, IL24, ARID5A, IL3RA, C1QTNF1, DERL3, PLVAP, IGHV3-15, CHI3L2, IGLV3-25, TNFRSF4, PTGFR, FAM167B, IGLV3-21, IGHV1-46, RAB31, IL13RA2, IGLV1-44, ACSL4,
CD93, CYP7B1, RSPO3, AC103563.4, COL7A1, MMP10, PI15, IGLV3-1, CXCL3, FKBP11, SAMSN1, CLIC2, IGHV5-51, IGHG1, NRG1, COL23A1, G0S2, SLCO2A1, SPARCL1, COL5A3, MMP12, HGF, IGHG2, MMP1, BCL2A1,
IL11, CFI, IGKV3-15, IGHV3-7, IGLV2-23, CRIP2, PLA1A, MAP3K8, IGHV3-21, IGLV1-40, STEAP4, THBD, SOCS1, SERPINF1, CXCL13, PTGDS, IGKV3D-20, IGHV3-11, TAP1, CPNE5, SERPING1, CYGB, IGKV1D-39, CD40, ENPP2,
MLKL, IGLV3-9, GRK5, GPR68, CCL21, CTLA4, IGLV1-47, IGLV2-14, CPA3, C3orf36, IL2RA, CRELD2, TXNDC15, CCL14, IFI16, HTRA3, AEBP1, STING1, IGHV3-74, IGLC3, IGHV3-73, CXCL8, MSC, LAX1, CFH,
C2CD4B, GJA5, CFB, COL18A1, IFITM1, LAMC3, IGLC2, CXCL5, POU2AF1, CYP26B1, IGLJ3, MEI1, ACOD1, IGHV3-20, CD200, RASL12, PLEK, BCL3, IGKV2-28, CFAP144P2, IL1RN, SYVN1, TNFAIP6, CPXM1, TPSAB1,
IGHV6-1, NOS3, DCLK3, ZBP1, RIPOR3, IGHG3, IGKV3-11, MMP14, MZB1, SLFN11, IGLV3-10, FAM20A, PSMB9, C1QTNF5, IGHV1-24, DHH, IRF1, MMP2, IGHV3-49, KRT17, IGLV6-57, CCL17, WNT2, OSM, PRRX1,
ST6GAL1, DNAJB9, IGKJ4, C1RL, WNT5A, CD82, IRF4, EGFLAM, IGKJ5, BATF, SRGN, IGLV1-51, CSF2RB, IGHV4-34, LAP3, MMRN2, PML, CCDC71L, IGLJ2, CCL4, NAMPT, MGAT1, IGKJ1, CCL19, CYTIP,
SOX18, IGKJ2, RAMP3, DOC2B, GNA15, JAM2, IGHV4-59, UBD, LAG3, DIO2, GBP2, IGHV3-33, IGHJ4, IGKV4-1, CLEC1A, IGLC1, TAMALIN, IGHG4, IGHV3-53, TNFRSF6B, CLSTN3, STOM, TNC, IGLV8-61, ISG20,
FOXP3, PTGS2, APOL1, LMCD1, RASA4B, SEC11C, IFITM3, APOL3, PITPNC1, BTG2, IGKC, SPRY1, ADGRF5, VASH1, ROBO1, IGHV3-43, LCP2, UBE2L6, RAB13, IGHJ1, C2, STAT5A, TGFB3, ADCY4, HLA-DRB3,
IGLV3-19, MAPKAPK2, HERPUD1, WARS1, CXCL10, IGHV2-5, FCN3, MXRA5, STAT2, CXCL2, CIMAP1B, CCR1, PSMB8, RASA4, PTPN7, IGKV3-20, OR2I1, AVPR1A, IGLV4-69, TXNDC11, FAM20C, IGHV3-72, COL6A2, CLDN5, LY96

Transcription factor: MEOX1 (mesenchyme homeobox 1)
